Curated Gene Ontology annotations of one organism
Evidence codes: ISS sequence or structural similarity

cellular response to insulin stimulus (biological process, GO:0032869)
- bglap (Osteocalcin 1): involved in, ISS
- bglap2 (Osteocalcin 2): involved in, ISS

glucose homeostasis (biological process, GO:0042593)
- bglap: involved in, ISS
- bglap2: involved in, ISS

negative regulation of bone development (biological process, GO:1903011)
- bglap: involved in, ISS
- bglap2: involved in, ISS

type B pancreatic cell proliferation (biological process, GO:0044342)
- bglap: involved in, ISS
- bglap2: involved in, ISS

hormone activity (molecular function, GO:0005179)
- bglap: enables, ISS
- bglap2: enables, ISS

structural constituent of bone (molecular function, GO:0008147)
- bglap: enables, ISS
- bglap2: enables, ISS

extracellular region (cellular component, GO:0005576)
- bglap: located in, ISS
- bglap2: located in, ISS

Organism: Diplodus sargus
